Organism: Schizosaccharomyces pombe
Source: PomBase single-locus phenotype annotations (part 2 of 3)

Genes whose perturbation gives this phenotype, continued:
- mam301: mam301delta (deletion, cell growth assay) PMID:37787768
- map3: map3delta (deletion, cell growth assay) PMID:37787768
- mas5: mas5delta (deletion, cell growth assay) PMID:37787768
- mbf1: mbf1delta (deletion, cell growth assay) PMID:37787768
- mbx1 (DNA-binding transcription factor, MADS-box Mbx1): mbx1delta (deletion, cell growth assay) PMID:37787768
- mce1 (citrate transporter): mce1delta (deletion, cell growth assay) PMID:37787768
- mcl1: mcl1delta (deletion, cell growth assay) PMID:37787768
- mcp1: mcp1delta (deletion, cell growth assay) PMID:37787768
- mcp4: mcp4delta (deletion, cell growth assay) PMID:37787768
- mcp7: mcp7delta (deletion, cell growth assay) PMID:37787768
- mcs4: mcs4delta (deletion, cell growth assay) PMID:37787768
- mde1: mde1delta (deletion, cell growth assay) PMID:37787768
- mde10: mde10delta (deletion, cell growth assay) PMID:37787768
- mde2: mde2delta (deletion, cell growth assay) PMID:37787768
- mdl1: mdl1delta (deletion, cell growth assay) PMID:37787768
- mdv1: mdv1delta (deletion, cell growth assay) PMID:37787768
- med20: med20delta (deletion, cell growth assay) PMID:37787768
- med6: med6delta (deletion, cell growth assay) PMID:37787768
- mei2: mei2delta (deletion, cell growth assay) PMID:37787768
- met1: met1delta (deletion, cell growth assay) PMID:37787768
- met10: met10delta (deletion, cell growth assay) PMID:37787768
- met11: met11delta (deletion, cell growth assay) PMID:37787768
- met16 (phosphoadenylyl-sulfate reductase (thioredoxin)): met16delta (deletion, cell growth assay) PMID:37787768
- met6: met6delta (deletion, cell growth assay) PMID:37787768
- met8: met8delta (deletion, cell growth assay) PMID:37787768
- meu14: meu14delta (deletion, cell growth assay) PMID:37787768
- meu17: meu17delta (deletion, cell growth assay) PMID:37787768
- meu22 (amino-acid permease): meu22delta (deletion, cell growth assay) PMID:37787768
- meu27: meu27delta (deletion, cell growth assay) PMID:37787768
- meu29: meu29delta (deletion, cell growth assay) PMID:37787768
- meu31: meu31delta (deletion, cell growth assay) PMID:37787768
- meu34 (ubiquitin-protein ligase E3 Meu34): meu34delta (deletion, cell growth assay) PMID:37787768
- meu43: meu43delta (deletion, cell growth assay) PMID:37787768
- mex67 (nucleoporin Mex67): mex67delta (deletion, cell growth assay) PMID:37787768
- mfm2 (M-factor precursor Mfm2): mfm2delta (deletion, cell growth assay) PMID:37787768
- mfm3: mfm3delta (deletion, cell growth assay) PMID:37787768
- mfr1: mfr1delta (deletion, cell growth assay) PMID:37787768
- mfs2: mfs2delta (deletion, cell growth assay) PMID:37787768
- mgr3: mgr3delta (deletion, cell growth assay) PMID:37787768
- mhf1 (protein mhf1): mhf1delta (deletion, cell growth assay) PMID:37787768
- mhf2: mhf2delta (deletion, cell growth assay) PMID:37787768
- mid2: mid2delta (deletion, cell growth assay) PMID:37787768
- mim1: mim1delta (deletion, cell growth assay) PMID:37787768
- mis20: mis20delta (deletion, cell growth assay) PMID:37787768
- mix23: mix23delta (deletion, cell growth assay) PMID:37787768
- miy1 (cysteine-type deubiquitinase Miy1): miy1delta (deletion, cell growth assay) PMID:37787768
- mkh1: mkh1delta (deletion, cell growth assay) PMID:15821139
- mks1: mks1delta (deletion, cell growth assay) PMID:37787768
- mmd1 (deoxyhypusine hydroxylase): mmd1delta (deletion, cell growth assay) PMID:37787768
- mme1: mme1delta (deletion, cell growth assay) PMID:37787768
- mmp1: mmp1delta (deletion, cell growth assay) PMID:37787768
- mmp2: mmp2delta (deletion, cell growth assay) PMID:37787768
- moa1: moa1delta (deletion, cell growth assay) PMID:37787768
- mpc2: mpc2delta (deletion, cell growth assay) PMID:37787768
- mpd2: mpd2delta (deletion, cell growth assay) PMID:37787768
- mpf1 (meiotic PUF family protein 1): mpf1delta (deletion, cell growth assay) PMID:37787768
- mph1: mph1delta (deletion, cell growth assay) PMID:15821139
- mrc1: mrc1delta (deletion, cell viability assay) PMID:34984977
- mre11: mre11delta (deletion, cell growth assay) PMID:37787768
- mrh5: mrh5delta (deletion, cell growth assay) PMID:37787768
- mri1: mri1delta (deletion, cell growth assay) PMID:37787768
- mrpl44: mrpl44delta (deletion, cell growth assay) PMID:37787768
- mrpl50: mrpl50delta (deletion, cell growth assay) PMID:37787768
- msa1: msa1delta (deletion, cell growth assay) PMID:37787768
- mso1: mso1delta (deletion, cell growth assay) PMID:37787768
- msy1: msy1delta (deletion, cell growth assay) PMID:37787768
- mtf2: mtf2delta (deletion, cell growth assay) PMID:37787768
- mtl2: mtl2delta (deletion, cell growth assay) PMID:37787768
- mto1: mto1delta (deletion, cell growth assay) PMID:37787768
- mtq2: mtq2delta (deletion, cell growth assay) PMID:37787768
- mub1: mub1delta (deletion, cell growth assay) PMID:37787768
- mug112: mug112delta (deletion, cell growth assay) PMID:37787768
- mug114: mug114delta (deletion, cell growth assay) PMID:37787768
- mug116 (protein mug116): mug116delta (deletion, cell growth assay) PMID:37787768
- mug122: mug122delta (deletion, cell growth assay) PMID:37787768
- mug123: mug123delta (deletion, cell growth assay) PMID:37787768
- mug126: mug126delta (deletion, cell growth assay) PMID:37787768
- mug130: mug130delta (deletion, cell growth assay) PMID:37787768
- mug146: mug146delta (deletion, cell growth assay) PMID:37787768
- mug147 (protein mug147): mug147delta (deletion, cell growth assay) PMID:37787768
- mug15: mug15delta (deletion, cell growth assay) PMID:37787768
- mug151: mug151delta (deletion, cell growth assay) PMID:37787768
- mug153: mug153delta (deletion, cell growth assay) PMID:37787768
- mug157: mug157delta (deletion, cell growth assay) PMID:37787768
- mug166: mug166delta (deletion, cell growth assay) PMID:37787768
- mug176: mug176delta (deletion, cell growth assay) PMID:37787768
- mug182: mug182delta (deletion, cell growth assay) PMID:37787768
- mug2: mug2delta (deletion, cell growth assay) PMID:37787768
- mug27: mug27delta (deletion, cell growth assay) PMID:37787768
- mug33: mug33delta (deletion, cell growth assay) PMID:37787768
- mug37: mug37delta (deletion, cell growth assay) PMID:37787768
- mug8 (protein mug8): mug8delta (deletion, cell growth assay) PMID:37787768
- muk1: muk1delta (deletion, cell growth assay) PMID:37787768
- myo51: myo51delta (deletion, cell growth assay) PMID:37787768
- myo52: myo52delta (deletion, cell growth assay) PMID:37787768
- naa30: naa30delta (deletion, cell growth assay) PMID:37787768
- naa50: naa50delta (deletion, cell growth assay) PMID:37787768
- nap1: nap1delta (deletion, cell growth assay) PMID:37787768
- nas2: nas2delta (deletion, cell growth assay) PMID:37787768
- nas6: nas6delta (deletion, cell growth assay) PMID:37787768
- nat1: nat1delta (deletion, cell growth assay) PMID:37787768
- nbs1 (Mre11 complex BRCT domain subunit Nbs1): nbs1delta (deletion, cell growth assay) PMID:37787768
- ncRNA.1343 (ncRNA): ncRNA-1343+ (wild_type, Overexpression, cell growth assay) PMID:34984977
- ncs1: ncs1delta (deletion, cell viability assay) PMID:34984977
- nem1: nem1delta (deletion, cell growth assay) PMID:37787768
- nem2: nem2delta (deletion, cell growth assay) PMID:37787768
- neo1: neo1delta (deletion, cell growth assay) PMID:37787768
- new11 (Schizosaccharomyces specific protein New11): new11delta (deletion, cell growth assay) PMID:37787768
- new14: new14delta (deletion, cell growth assay) PMID:37787768
- new25: new25delta (deletion, cell growth assay) PMID:37787768
- nfs1: nfs1delta (deletion, cell growth assay) PMID:37787768
- ngl1: ngl1delta (deletion, cell growth assay) PMID:37787768
- nhe1 (plasma membrane/prospore membrane sodium ion/proton antiporter Nhe1/Sod2): nhe1delta (deletion, cell growth assay) PMID:37787768
- nod1: nod1delta (deletion, cell growth assay) PMID:37787768
- nop12: nop12delta (deletion, cell growth assay) PMID:37787768
- nop52: nop52delta (deletion, cell growth assay) PMID:37787768
- not11: not11delta (deletion, cell growth assay) PMID:37787768
- not2: not2delta (deletion, cell growth assay) PMID:37787768
- not3: not3delta (deletion, cell growth assay) PMID:37787768
- npc2: npc2delta (deletion, cell growth assay) PMID:37787768
- nrl1: nrl1delta (deletion, cell growth assay) PMID:37787768
- nrm1: nrm1delta (deletion, cell growth assay) PMID:37787768
- nse5: nse5delta (deletion, cell growth assay) PMID:37787768
- nsk1: nsk1delta (deletion, cell growth assay) PMID:37787768
- nto1: nto1delta (deletion, cell growth assay) PMID:37787768
- nup124: nup124delta (deletion, cell growth assay) PMID:37787768
- nup132: nup132delta (deletion, cell growth assay) PMID:37787768
- nup184: nup184delta (deletion, cell growth assay) PMID:37787768
- nur1: nur1delta (deletion, cell growth assay) PMID:37787768
- nus1: nus1delta (deletion, cell growth assay) PMID:37787768
- nvj2: nvj2delta (deletion, cell growth assay) PMID:37787768
- oca2: oca2delta (deletion, cell growth assay) PMID:37787768
- oca8: oca8delta (deletion, cell growth assay) PMID:37787768
- odr1: odr1delta (deletion, cell growth assay) PMID:37787768
- ofd2: ofd2delta (deletion, cell growth assay) PMID:37787768
- oga1: oga1delta (deletion, cell growth assay) PMID:37787768
- ogm4: ogm4delta (deletion, cell growth assay) PMID:37787768
- omh1: omh1delta (deletion, cell growth assay) PMID:37787768
- omh4: omh4delta (deletion, cell growth assay) PMID:37787768
- omh6: omh6delta (deletion, cell growth assay) PMID:37787768
- oms1 (methyltransferase): oms1delta (deletion, cell growth assay) PMID:37787768
- opi10 (hikeshi family nuclear import carrier Opi10): opi10delta (deletion, cell growth assay) PMID:37787768
- osh41: osh41delta (deletion, cell growth assay) PMID:37787768
- otg3: otg3delta (deletion, cell growth assay) PMID:37787768
- otu2: otu2delta (deletion, cell growth assay) PMID:37787768
- oxa101: oxa101delta (deletion, cell growth assay) PMID:37787768
- oxa102: oxa102delta (deletion, cell growth assay) PMID:37787768
- pabp: pabpdelta (deletion, cell growth assay) PMID:37787768
- pac2: pac2delta (deletion, cell growth assay) PMID:37787768
- pac3: pac3delta (deletion, cell growth assay) PMID:37787768
- pac4: pac4delta (deletion, cell growth assay) PMID:37787768
- pal1: pal1delta (deletion, cell growth assay) PMID:37787768
- pal2: pal2delta (deletion, cell growth assay) PMID:37787768
- pan1: pan1delta (deletion, cell growth assay) PMID:37787768
- pan2: pan2delta (deletion, cell growth assay) PMID:37787768
- pan3: pan3delta (deletion, cell growth assay) PMID:37787768
- pap1: pap1delta (deletion, cell growth assay) PMID:37787768
- par2 (serine/threonine protein phosphatase PP2A regulatory subunit B-56 Par2): par2delta (deletion, cell growth assay) PMID:37787768
- pas1: pas1delta (deletion, cell growth assay) PMID:37787768
- pby1: pby1delta (deletion, cell growth assay) PMID:37787768
- pca1: pca1delta (deletion, cell growth assay) PMID:37787768
- pcc1: pcc1delta (deletion, cell growth assay) PMID:37787768
- pck1: pck1delta (deletion, cell growth assay) PMID:37787768
- pcm2: pcm2delta (deletion, cell growth assay) PMID:37787768
- pcy1: pcy1delta (deletion, cell growth assay) PMID:37787768
- pdc1: pdc1delta (deletion, cell growth assay) PMID:37787768
- pdc2: pdc2delta (deletion, cell growth assay) PMID:37787768
- pdi3 (disulfide isomerase Pdi3): pdi3delta (deletion, cell growth assay) PMID:37787768
- pdt1: pdt1delta (deletion, cell growth assay) PMID:37787768
- pef1: pef1delta (deletion, cell growth assay) PMID:15821139
- pep3: pep3delta (deletion, cell growth assay) PMID:37787768
- pet1: pet1delta (deletion, cell growth assay) PMID:37787768
- pet117: pet117delta (deletion, cell growth assay) PMID:37787768
- pet2: pet2delta (deletion, cell growth assay) PMID:37787768
- pet3: pet3delta (deletion, cell growth assay) PMID:37787768
- pex1: pex1delta (deletion, cell growth assay) PMID:37787768
- pex12: pex12delta (deletion, cell growth assay) PMID:37787768
- pex13: pex13delta (deletion, cell growth assay) PMID:37787768
- pex14: pex14delta (deletion, cell growth assay) PMID:37787768
- pex19 (protein Pex19): pex19delta (deletion, cell growth assay) PMID:37787768
- pex3: pex3delta (deletion, cell growth assay) PMID:37787768
- pex32: pex32delta (deletion, cell growth assay) PMID:37787768
- pex5: pex5delta (deletion, cell growth assay) PMID:37787768
- pex6: pex6delta (deletion, cell growth assay) PMID:37787768
- pex8: pex8delta (deletion, cell growth assay) PMID:37787768
- pfd2: pfd2delta (deletion, cell growth assay) PMID:37787768
- pfd4: pfd4delta (deletion, cell growth assay) PMID:37787768
- pfd5: pfd5delta (deletion, cell growth assay) PMID:37787768
- pgl1: pgl1delta (deletion, cell growth assay) PMID:37787768
- pgt1 (plasma membrane glutathione transmembrane transporter Pgt1): pgt1delta (deletion, cell growth assay) PMID:37787768
- pho1: pho1delta (deletion, cell growth assay) PMID:37787768
- pho841: pho841delta (deletion, cell growth assay) PMID:37787768
- php5: php5delta (deletion, cell growth assay) PMID:37787768
- pht1: pht1delta (deletion, cell viability assay) PMID:34984977
- pil2: pil2delta (deletion, cell growth assay) PMID:37787768
- pka1 (cAMP-dependent protein kinase catalytic subunit Pka1): pka1delta (deletion, cell growth assay) PMID:37787768
- pkp1: pkp1delta (deletion, cell growth assay) PMID:37787768
- pku80: pku80delta (deletion, cell growth assay) PMID:37787768
- plb1: plb1delta (deletion, cell viability assay) PMID:34984977
- plb3: plb3delta (deletion, cell growth assay) PMID:37787768
- plc1: plc1delta (deletion, cell growth assay) PMID:37787768
- pli1: pli1delta (deletion, cell growth assay) PMID:37787768
- plp1 (thioredoxin domain-containing protein): plp1delta (deletion, cell growth assay) PMID:37787768
- pls1: pls1delta (deletion, cell growth assay) PMID:37787768
- plt1: plt1delta (deletion, cell growth assay) PMID:37787768
- pmd1: pmd1delta (deletion, cell growth assay) PMID:37787768
- pmk1: pmk1delta (deletion, cell growth assay) PMID:15821139
- pmp1: pmp1delta (deletion, cell growth assay) PMID:37787768
- pmp3: pmp3delta (deletion, cell growth assay) PMID:37787768
- pmr1: pmr1delta (deletion, cell growth assay) PMID:37787768
- pmt3: pmt3delta (deletion, cell growth assay) PMID:37787768
- png1: png1delta (deletion, cell growth assay) PMID:37787768
- png2: png2delta (deletion, cell growth assay) PMID:37787768
- png3 (protein Png3): png3delta (deletion, cell growth assay) PMID:37787768
- pof10: pof10delta (deletion, cell growth assay) PMID:37787768
- pof3: pof3delta (deletion, cell growth assay) PMID:37787768
- pof4: pof4delta (deletion, cell growth assay) PMID:37787768
- pof5: pof5delta (deletion, cell growth assay) PMID:37787768
- pom1: pom1delta (deletion, cell growth assay) PMID:15821139; pom1delta (deletion, cell growth assay) PMID:37787768
- pom34: pom34delta (deletion, cell growth assay) PMID:37787768
- pos5: pos5delta (deletion, cell growth assay) PMID:37787768
- ppi1: ppi1delta (deletion, cell growth assay) PMID:34984977
- ppk14: ppk14delta (deletion, cell growth assay) PMID:37787768
- ppk18: ppk18delta (deletion, cell growth assay) PMID:37787768
- ppk22: ppk22delta (deletion, cell growth assay) PMID:37787768
- ppk26: pan302delta (deletion, cell growth assay) PMID:15821139; pan302delta (deletion, cell growth assay) PMID:37787768
- ppk29: ppk29delta (deletion, cell growth assay) PMID:37787768
- ppk30: ppk30delta (deletion, cell growth assay) PMID:15821139
- ppk31: ppk31delta (deletion, cell growth assay) PMID:15821139
- ppk33: ppk33delta (deletion, cell growth assay) PMID:37787768
- ppk38: ppk38delta (deletion, cell growth assay) PMID:15821139; ppk38delta (deletion, cell growth assay) PMID:37787768
- ppk6: ppk6delta (deletion, cell growth assay) PMID:37787768
- ppk8: ppk8delta (deletion, cell growth assay) PMID:15821139
- ppk9: ppk9delta (deletion, cell growth assay) PMID:37787768
- ppr10: ppr10delta (deletion, cell growth assay) PMID:37787768
- ppr3: ppr3delta (deletion, cell growth assay) PMID:37787768
- ppr4: ppr4delta (deletion, cell growth assay) PMID:34984977
- ppr7: ppr7delta (deletion, cell growth assay) PMID:37787768
- pre6: pre6delta (deletion, cell growth assay) PMID:37787768
- pre9: pre9delta (deletion, cell growth assay) PMID:37787768
- prl26: prl26+ (wild_type, Overexpression, cell growth assay) PMID:34984977
- prl6: prl6+ (wild_type, Overexpression, cell growth assay) PMID:34984977
- prl9: prl9delta (deletion, cell growth assay) PMID:34984977
- pro1: pro1delta (deletion, cell growth assay) PMID:37787768
- pro2: pro2delta (deletion, cell growth assay) PMID:37787768
- prr1: prr1delta (deletion, cell growth assay) PMID:37787768
- prt1: prt1delta (deletion, cell growth assay) PMID:37787768
- prz1: prz1delta (deletion, cell growth assay) PMID:37787768
- psg2: psg2delta (deletion, cell growth assay) PMID:37787768
- psk1: psk1delta (deletion, cell growth assay) PMID:15821139
- psr1: psr1delta (deletion, cell growth assay) PMID:37787768
- psu2: psu2delta (deletion, cell growth assay) PMID:37787768
- ptc3 (protein phosphatase PP2C catalytic subunit Ptc3): ptc3delta (deletion, cell growth assay) PMID:37787768
- ptc4: ptc4delta (deletion, cell growth assay) PMID:37787768
- ptf2: ptf2delta (deletion, cell growth assay) PMID:37787768
- pub1: pub1delta (deletion, cell growth assay) PMID:37787768
- pud1: pud1delta (deletion, cell growth assay) PMID:37787768
- puf1: puf1delta (deletion, cell growth assay) PMID:37787768
- puf4: puf4delta (deletion, cell growth assay) PMID:37787768
- puf6: puf6delta (deletion, cell growth assay) PMID:37787768
- pus2 (tRNA pseudouridine synthase Pus2): pus2delta (deletion, cell growth assay) PMID:37787768
- pus4 (tRNA pseudouridine synthase): pus4delta (deletion, cell growth assay) PMID:37787768
- pvg1: pvg1delta (deletion, cell growth assay) PMID:37787768
- pvg2: pvg2delta (deletion, cell growth assay) PMID:37787768
- pvg3: pvg3delta (deletion, cell growth assay) PMID:37787768
- pvg5: pvg5delta (deletion, cell growth assay) PMID:37787768
- pwi1: pwi1delta (deletion, cell growth assay) PMID:37787768
- pxl1: pxl1delta (deletion, cell growth assay) PMID:37787768
- pyp2: pyp2delta (deletion, cell growth assay) PMID:37787768
- pyp3: pyp3delta (deletion, cell growth assay) PMID:37787768
- qcr10: qcr10delta (deletion, cell growth assay) PMID:37787768
- qcr2: qcr2delta (deletion, cell growth assay) PMID:37787768
- qcr8 (ubiquinol--cytochrome-c reductase subunit Qcr8): qcr8delta (deletion, cell growth assay) PMID:37787768
- rad1: rad1delta (deletion, cell growth assay) PMID:37787768
- rad16: rad16delta (deletion, cell growth assay) PMID:37787768
- rad26: rad26delta (deletion, cell growth assay) PMID:37787768
- rad3: rad3delta (deletion, cell growth assay) PMID:37787768
- rad50: rad50delta (deletion, cell growth assay) PMID:37787768
- rad52: rad52delta (deletion, cell growth assay) PMID:37787768
- rad8: rad8delta (deletion, cell growth assay) PMID:37787768
- raf1: raf1delta (deletion, cell growth assay) PMID:37787768
- raf2: raf2delta (deletion, cell growth assay) PMID:37787768
- rav1: rav1delta (deletion, cell growth assay) PMID:37787768
- rav2: rav2delta (deletion, cell growth assay) PMID:37787768
- rax2: rax2delta (deletion, cell growth assay) PMID:37787768
- rbd2: rbd2delta (deletion, cell growth assay) PMID:37787768
- rbk1: rbk1delta (deletion, cell growth assay) PMID:37787768
- rbm10: rbm10delta (deletion, cell growth assay) PMID:37787768
- rcd1: rcd1delta (deletion, cell growth assay) PMID:37787768
- rcf2: rcf2delta (deletion, cell growth assay) PMID:37787768
- rcm1: rcm1delta (deletion, cell growth assay) PMID:37787768
- rcn1: rcn1delta (deletion, cell growth assay) PMID:37787768
- rdh54: rdh54delta (deletion, cell growth assay) PMID:37787768
- rdl1: rdl1delta (deletion, cell growth assay) PMID:37787768
- rds1: rds1delta (deletion, cell growth assay) PMID:37787768
- reb1: reb1delta (deletion, cell growth assay) PMID:37787768
- rec10: rec10delta (deletion, cell growth assay) PMID:37787768
- rec11: rec11delta (deletion, cell growth assay) PMID:37787768
- rec14: rec14delta (deletion, cell growth assay) PMID:37787768
- rec25: rec25delta (deletion, cell growth assay) PMID:37787768
- rec27: rec27delta (deletion, cell growth assay) PMID:37787768
- rec7: rec7delta (deletion, cell growth assay) PMID:37787768
- rec8: rec8delta (deletion, cell growth assay) PMID:37787768
- reg1: reg1delta (deletion, cell growth assay) PMID:37787768
- rei1: rei1delta (deletion, cell growth assay) PMID:37787768
- rep2 (transcriptional activator MBF subunit Rep2): rep2delta (deletion, cell growth assay) PMID:37787768
- rer1: rer1delta (deletion, cell growth assay) PMID:37787768
- res2: res2delta (deletion, cell growth assay) PMID:37787768
- rev1: rev1delta (deletion, cell growth assay) PMID:37787768
- rex1: rex1delta (deletion, cell growth assay) PMID:37787768
- rex2: rex2delta (deletion, cell growth assay) PMID:37787768
- rex4: rex4delta (deletion, cell growth assay) PMID:37787768
- rfp1: rfp1delta (deletion, cell growth assay) PMID:37787768
- rfp2: rfp2delta (deletion, cell growth assay) PMID:37787768
- rga1: rga1delta (deletion, cell growth assay) PMID:37787768
- rga2 (putative Rho-type GTPase-activating protein Rga2): rga2delta (deletion, cell growth assay) PMID:37787768
- rga5: rga5delta (deletion, cell growth assay) PMID:37787768
- rga6: rga6delta (deletion, cell growth assay) PMID:37787768
- rga7: rga7delta (deletion, cell growth assay) PMID:37787768
- rga8: rga8delta (deletion, cell growth assay) PMID:37787768
- rhn1: rhn1delta (deletion, cell growth assay) PMID:37787768
- rho2: rho2delta (deletion, cell growth assay) PMID:34984977; rho2delta (deletion, cell viability assay) PMID:34984977
- rho4: rho4delta (deletion, cell growth assay) PMID:37787768
- rhp14: rhp14delta (deletion, cell growth assay) PMID:37787768
- rhp1602: rhp1602delta (deletion, cell growth assay) PMID:37787768
- rhp18: rhp18delta (deletion, cell growth assay) PMID:37787768
- rhp23: rhp23delta (deletion, cell growth assay) PMID:37787768
- rhp6: rhp6delta (deletion, cell growth assay) PMID:37787768
- rhp7: rhp7delta (deletion, cell growth assay) PMID:37787768
- ric1: ric1delta (deletion, cell growth assay) PMID:37787768
- rip1: rip1delta (deletion, cell growth assay) PMID:37787768
- rlc1: rlc1delta (deletion, cell growth assay) PMID:37787768
- rnc1: rnc1delta (deletion, cell growth assay) PMID:37787768
- rnf170: rnf170delta (deletion, cell growth assay) PMID:37787768
- rng8: rng8delta (deletion, cell growth assay) PMID:37787768
- rng9: rng9delta (deletion, cell growth assay) PMID:37787768
- rnh1: rnh1delta (deletion, cell growth assay) PMID:37787768
- rog1: rog1delta (deletion, cell growth assay) PMID:37787768
- rok1: rok1delta (deletion, cell growth assay) PMID:37787768
- rpa12: rpa12delta (deletion, cell growth assay) PMID:37787768
- rpa34: rpa34delta (deletion, cell growth assay) PMID:37787768
- rpl1002: rpl1002delta (deletion, cell growth assay) PMID:37787768
- rpl102 (60S ribosomal protein uL1): rpl102delta (deletion, cell growth assay) PMID:37787768
- rpl1101: rpl1101delta (deletion, cell growth assay) PMID:37787768
- rpl1102: rpl1102delta (deletion, cell growth assay) PMID:37787768
- rpl1202: rpl1202delta (deletion, cell growth assay) PMID:37787768
- rpl15: rpl15delta (deletion, cell growth assay) PMID:37787768
- rpl1502: rpl1502delta (deletion, cell growth assay) PMID:37787768
- rpl1701: rpl1701delta (deletion, cell growth assay) PMID:37787768
- rpl1702 (60S ribosomal protein uL22): rpl1702delta (deletion, cell growth assay) PMID:37787768
- rpl1801: rpl1801delta (deletion, cell growth assay) PMID:37787768
- rpl1902 (60S ribosomal protein L19): rpl1902delta (deletion, cell growth assay) PMID:37787768
- rpl2001: rpl2001delta (deletion, cell growth assay) PMID:37787768
- rpl2002: rpl2002delta (deletion, cell growth assay) PMID:37787768
- rpl2102: rpl2102delta (deletion, cell growth assay) PMID:37787768
- rpl2301: rpl2301delta (deletion, cell growth assay) PMID:37787768
- rpl2402: rpl2402delta (deletion, cell growth assay) PMID:37787768
- rpl26: rpl26delta (deletion, cell growth assay) PMID:37787768
- rpl2702: rpl2702delta (deletion, cell growth assay) PMID:37787768
- rpl2801: rpl2801delta (deletion, cell growth assay) PMID:37787768
- rpl35A02: rpl35A02delta (deletion, cell growth assay) PMID:37787768
- rpl3601: rpl3601delta (deletion, cell growth assay) PMID:37787768
- rpl3602: rpl3602delta (deletion, cell growth assay) PMID:37787768
- rpl3702: rpl3702delta (deletion, cell growth assay) PMID:37787768
- rpl3703: rpl3703delta (deletion, cell growth assay) PMID:37787768
- rpl3801: rpl3801delta (deletion, cell growth assay) PMID:37787768
- rpl39: rpl39delta (deletion, cell growth assay) PMID:37787768
- rpl401: rpl401delta (deletion, cell growth assay) PMID:37787768
- rpl4301: rpl4301delta (deletion, cell growth assay) PMID:37787768
- rpl4302: rpl4302delta (deletion, cell growth assay) PMID:37787768
- rpl44: rpl44delta (deletion, cell growth assay) PMID:37787768
- rpl501 (60S ribosomal protein uL18): rpl501delta (deletion, cell growth assay) PMID:37787768
- rpl502: rpl502delta (deletion, cell growth assay) PMID:37787768
- rpl702 (60S ribosomal protein L7b): rpl702delta (deletion, cell growth assay) PMID:37787768
- rpl803: rpl803delta (deletion, cell growth assay) PMID:37787768
- rpl901: rpl901delta (deletion, cell growth assay) PMID:37787768
- rpm1: rpm1delta (deletion, cell growth assay) PMID:37787768
- rpn501: rpn501delta (deletion, cell growth assay) PMID:37787768
- rpp102: rpp102delta (deletion, cell growth assay) PMID:37787768
- rpp103 (ribosomal protein P1): rpp103delta (deletion, cell growth assay) PMID:37787768
- rpp201 (ribosomal protein P2): rpp201delta (deletion, cell growth assay) PMID:37787768
- rps001 (40S ribosomal protein uS2): rps001delta (deletion, cell growth assay) PMID:37787768
- rps002: rps002delta (deletion, cell growth assay) PMID:37787768
- rps101 (40S ribosomal protein eS1): rps101delta (deletion, cell growth assay) PMID:37787768
- rps1102: rps1102delta (deletion, cell growth assay) PMID:37787768
- rps1201: rps1201delta (deletion, cell growth assay) PMID:37787768
- rps1401: rps1401delta (deletion, cell growth assay) PMID:37787768
- rps1402: rps1402delta (deletion, cell growth assay) PMID:37787768
- rps1602 (40S ribosomal protein uS9): rps1602delta (deletion, cell growth assay) PMID:37787768
- rps1701: rps1701delta (deletion, cell growth assay) PMID:37787768
- rps1902: rps1902delta (deletion, cell growth assay) PMID:37787768
- rps2401: rps2401delta (deletion, cell growth assay) PMID:37787768
- rps2502: rps2502delta (deletion, cell growth assay) PMID:37787768
- rps2601: rps2601delta (deletion, cell growth assay) PMID:37787768
- rps2801: rps2801delta (deletion, cell growth assay) PMID:37787768
- rps2802: rps2802delta (deletion, cell growth assay) PMID:37787768
- rps3001: rps3001delta (deletion, cell growth assay) PMID:37787768
- rps3002: rps3002delta (deletion, cell growth assay) PMID:37787768
- rps401 (40S ribosomal protein eS4): rps401delta (deletion, cell growth assay) PMID:37787768
- rps402: rps402delta (deletion, cell growth assay) PMID:37787768
- rps403: rps403delta (deletion, cell growth assay) PMID:37787768
- rps502: rps502delta (deletion, cell growth assay) PMID:37787768
- rps602: rps602delta (deletion, cell growth assay) PMID:37787768
- rps802: rps802delta (deletion, cell growth assay) PMID:37787768
- rqh1: rqh1delta (deletion, cell growth assay) PMID:37787768
- rqt4: rqt4delta (deletion, cell growth assay) PMID:37787768
- rrp8: rrp8delta (deletion, cell growth assay) PMID:37787768
- rsa1: rsa1delta (deletion, cell growth assay) PMID:37787768
- rsa3: rsa3delta (deletion, cell growth assay) PMID:37787768
- rsn1: rsn1delta (deletion, cell growth assay) PMID:37787768
- rsv2: rsv2delta (deletion, cell growth assay) PMID:37787768
- rtf2: rtf2delta (deletion, cell growth assay) PMID:37787768
- rtn1: rtn1delta (deletion, cell growth assay) PMID:37787768
- rtt106: rtt106delta (deletion, cell growth assay) PMID:37787768
- rud3: rud3delta (deletion, cell growth assay) PMID:37787768
- rxt2: rxt2delta (deletion, cell growth assay) PMID:37787768
- ryh1: ryh1delta (deletion, cell growth assay) PMID:37787768
- sac32: sac32delta (deletion, cell growth assay) PMID:37787768
- saf5: saf5delta (deletion, cell growth assay) PMID:37787768
- sal3: sal3delta (deletion, cell growth assay) PMID:37787768
- san1: san1delta (deletion, cell growth assay) PMID:37787768
- sap14: sap14delta (deletion, cell growth assay) PMID:37787768
- sap18: sap18delta (deletion, cell growth assay) PMID:37787768
- sbh1: sbh1delta (deletion, cell growth assay) PMID:37787768
- scd2: scd2delta (deletion, cell growth assay) PMID:37787768
- sck2: sck2delta (deletion, cell growth assay) PMID:34984977; sck2delta (deletion, cell growth assay) PMID:37787768
- sco1: sco1delta (deletion, cell growth assay) PMID:37787768
- scs7: scs7delta (deletion, cell growth assay) PMID:37787768
- sdc1: sdc1delta (deletion, cell growth assay) PMID:37787768
- sdo1 (SBDS family ribosome maturation protein Sdo1): sdo1delta (deletion, cell growth assay) PMID:37787768
- sea4: sea4delta (deletion, cell growth assay) PMID:37787768
- sec28: sec28delta (deletion, cell growth assay) PMID:37787768
- sec6102: ssh1delta (deletion, cell growth assay) PMID:37787768
- sec65: sec65delta (deletion, cell growth assay) PMID:37787768
- sec67: sec67delta (deletion, cell growth assay) PMID:37787768
- sec73: sec73delta (deletion, cell growth assay) PMID:37787768
- sep1 (DNA-binding forkhead transcription factor Sep1): sep1delta (deletion, cell growth assay) PMID:37787768
- ser2: ser2delta (deletion, cell growth assay) PMID:37787768
- ser3: ser3delta (deletion, cell growth assay) PMID:37787768
- set1: set1delta (deletion, cell growth assay) PMID:37787768
- set3: set3delta (deletion, cell growth assay) PMID:37787768
- set8: set8delta (deletion, cell growth assay) PMID:37787768
- sfp1: sfp1delta (deletion, cell growth assay) PMID:37787768
- sfr1: sfr1delta (deletion, cell growth assay) PMID:37787768
- sft1: sft1delta (deletion, cell growth assay) PMID:37787768
- sgf11 (SAGA complex deubiquitinating submodule subunit Sgf11): sgf11delta (deletion, cell growth assay) PMID:37787768

Phenotype: sensitive to egtazic acid
A phenotype observed in the vegetative growth phase of the life cycle in which cells show increased sensitivity to egtazic acid. Cells stop growing (and may die) at a concentration of egtazic acid that allows wild type cells to grow.
Identifier: FYPO:0007931
Parent terms: is a increased sensitivity to chemical during vegetative growth
